# axonogenesis

Organism: Gallus gallus
Source: Gene Ontology annotations
Aspect: biological process
Evidence codes: IBA biological aspect of ancestor; IEA electronic annotation; ISS sequence or structural similarity

De novo generation of a long process of a neuron, including the terminal branched region. Refers to the morphogenesis or creation of shape or form of the developing axon, which carries efferent (outgoing) action potentials from the cell body towards target cells.

Genes annotated directly (3):
- ZDHHC17 (zinc finger DHHC-type containing 17): involved in, IBA; IEA
- DOCK7 (dedicator of cytokinesis 7): involved in, IBA; IEA
- LOC121106448 (SLIT and NTRK like family member 2): involved in, IBA; IEA

Genes annotated directly: involved in, IBA (21):
- ACTB (actin, beta)
- ACTG1 (actin gamma 1)
- ACTG1L (actin gamma 1 like)
- APLP2 (amyloid beta precursor like protein 2)
- APP (amyloid beta precursor protein)
- CELSR2 (cadherin EGF LAG seven-pass G-type receptor 2)
- ISL1 (ISL LIM homeobox 1)
- ISL2 (ISL LIM homeobox 2)
- LOC107054133 (uncharacterized LOC107054133)
- LOC421195 (protocadherin Fat 4-like)
- MAP1A (microtubule associated protein 1A)
- MAP1B (microtubule associated protein 1B)
- MAP1S (microtubule associated protein 1S)
- PLPPR4 (phospholipid phosphatase related 4)
- RAB3A (RAB3A, member RAS oncogene family)
- RYK (receptor-like tyrosine kinase)
- SLITRK1 (SLIT and NTRK like family member 1)
- SLITRK4 (SLIT and NTRK like family member 4)
- SLITRK5 (SLIT and NTRK like family member 5)
- SLITRK6 (SLIT and NTRK like family member 6)
- SPG11 (vesicle trafficking associated, spatacsin)

Genes annotated directly: involved in, IEA (6):
STK11, SPAST, PRICKLE1, NPR2, AFG3L2, CNTNAP1

Genes annotated directly: involved in, ISS (4):
- CCK (cholecystokinin)
- CTNNA2 (catenin alpha 2)
- RAB10 (RAB10, member RAS oncogene family)
- RAB8A (RAB8A, member RAS oncogene family)

Further genes annotated to more specific terms (150):
PTK7, GATA3, CDK5R1, HOMER3, EPHB3, TENM2, SEMA3B, CNTN4, NTN3, EFNA2, NEXN, LOC100858919, FLRT3, UNC5D, MYCBP2, DCLK1, FOXP1, NRCAM, LAMC2, NRP2, SEMA3G, PALLD, CNTN2, ADAM17, DAG1,
SEMA6B, SEMA3E, GAP43, LHX9, SEMA3D, SEMA6C, LOC101748153, SLIT2, RIC1, NPTN, TRIO, Q90610, EPHA5, CHN1, P09652, ULK2, KALRN, UNC5C, NTN4L, SMO, L1CAM, NPTX1, LAMA3, UNC5A, DSCAML1,
CYFIP2, ROBO3, DSCAM, EPHA2, LOC101750972, LAMA4, NTRK1, EPHB1, PPP1R8, CSF1R, NTRK2, SEMA6A, SEMA6D, EPHA8, NRP1, LGI1, CYFIP1, LAMA1, EN2, NFIB, ANK3, VANGL2, NTN1, SSNA1L, EPHB2,
CNTN1, C9orf72, GDNF, LAMC3, SEMA3A, MDGA1, BOC, LAMC1, TUBB3, USP33, WIPF3, EPHB6, EPHA10, OTX2, EPHA4, SLIT1, SEMA7A, CNTN6, FZD3, EDN2, NOTCH1, SEMA3F, NFASC, SEMA4B, NELL2,
SEMA3C, PTPRO, LAMB2, VASP, LHX1, A0A8V0YGL6, LOC107049953, B4GALT6, EDN3, BSG, SEMA5A, NEO1, RELN, SEMA4G, FOXB1, CDK5R2, PRTG, ALCAM, MYO10L, SEMA5B, SLIT3, COBL, LAMB1, ENAH, ROBO4,
SHH, EPHA6, ECE1, EPHA7, SEMA4D, ROBO1, HMCN1, LAMA2, ULK1, KIF1BP, LAMA5, LAMB4, UNC5B, EFNB1, TENM1, PLXNA4, SEMA3DL, DRAXIN, RAC1, B4GALT5, RNF165, EFNA5, NTN4, A0A8V0ZAN4, EPHA3

Identifier: GO:0007409
Synonyms: axon morphogenesis; neuron long process generation
Parent terms: is a neuron projection morphogenesis; part of cell morphogenesis involved in neuron differentiation; part of axon development
Child terms with annotated genes: axon guidance (135); axon target recognition (1); central nervous system neuron axonogenesis (9); collateral sprouting (4); axon extension (16); peripheral nervous system neuron axonogenesis (1); axonogenesis involved in innervation (4)
